Organism: Homo sapiens
Source: ChEA3 tissue library, adipose
Content: genes co-expressed with the factor in samples of this tissue

Co-expressed genes (300):
COTL1, NETO2, FAM81A, ACTB, SH3BGRL3, TCF19, FOXL2, FOXM1, E2F1, TYMS, ERFE, RAD51AP1, ZWINT, RAD54L, CDK1, CENPM, MELK, E2F8, LPCAT1, PBK, UBE2T, NPAS1, ACOT7, SPOCD1, RAD51,
CENPA, RELL2, TROAP, PHLDA2, HASPIN, FANCA, HMGA1, CD276, MCM4, CALM3, HMMR, GDF1, ARPC1B, TACC3, RIBC2, PTTG1, UBE2C, CEP55, KIFC1, THY1, GTSE1, MGAT4B, OXCT2, SAMD11, CALR,
CDCA5, NUF2, ZWILCH, HPDL, TFDP1, CDT1, CDCA8, PRAF2, PDIA3, CENPU, HCN2, ADORA2B, PKMYT1, DTL, SKA3, SACK1D, PRC1, CFL1, TRIP13, FNDC10, CERS1, LY6K, CCNB2, LOXL2, TRPV4,
ASF1B, RP11-432M8.17, SEMA7A, KIF11, MANF, KPNA2, RUMY3, TXNDC5, ABCC12, NCAPD2, LRRC73, CKAP2L, RP4-539M6.19, TK1, ORC1, FBXO5, CHST14, SF3B4, HM13, ENG, WRAP53, PLK1, ZYX, CDC6, MKI67,
PLP2, GANAB, MTFR2, NCAPH, MYBL2, KIF2C, HNRNPAB, TEX15, PFN1, GINS2, TLCD3A, DLL3, MCM2, RMI2, GBA1, SLC17A9, TEDC2, CDCA4, LRRC59, TPX2, PLK4, KIF15, FXYD5, BUB1, LMNB2,
RUMY2, POC1A, SHCBP1, COLGALT1, NUSAP1, SPAG5, TTK, STIP1, MCM6, REEP4, DEPDC1, TIMP1, KCTD5, WDR1, HHIPL2, KIF4A, ATP5MC1P4, PRPF19, P4HB, JPT1, TOMM34, CENPO, CCNE1, RRM2, ERLIN1,
DYNC2I2, SRRM3, SLC45A3, TMED9, NEK2, HPRT1, PDIA4, S100A3, SLBP, ALDH1A3, CKS2, PCNA, PACC1, GAPDH, HJURP, DNAJB11, C9orf50, RP11-564D11.3, ARSI, DDIAS, APCDD1L, ACTG1, KNSTRN, TPI1, ANLN,
NEIL3, CCDC34, AURKA, FANCG, HOXC11, EME1, TAF6, CDC25C, KCTD17, HK1, CCDC137, NCAPG, PLOD3, CENPH, C12orf75, RFC2, DHDH, IL17B, YKT6, SPDL1, CENPS, PIMREG, ESPL1, MBOAT7, DPM2,
KIF23, ETV4, VARS1, RP11-302B13.1, DNMT1, CSF1, CEND1, TIMELESS, POLE2, CHST1, TUBA1C, HSPA5, PIGW, HDGF, GPR19, GPRIN1, CLIC3, RNPEP, CDC45, CDCA7, CST1, MARVELD1, CSE1L, MYDGF, CDC20,
TUBB4B, GAL, SCUBE3, CCNA2, FANCI, SH2B3, CCL26, CKAP4, PARPBP, CDCA2, AC114776.1, RBBP8, H2AZ1, TMEM214, NRM, KIF18A, ZNF367, ERCC2, ANKH, RANGAP1, DEPDC1B, CDC25A, TICRR, GSTO1, HSP90B1,
PRR11, FEN1, KLF16, TGFB1, VASN, EIF5A, PSRC1, HOMER3, HYOU1, AP2M1, CAPZB, WDHD1, TNFRSF12A, CLIC1, UBE2S, TOP2A, ZG16B, HOXC13, CCT6A, FOSL1, CFAP184, CDC7, INSC, SLC16A3, CENPS-CORT,
KIF18B, KIF20A, MCM5, RP11-201K10.3, ITGA5, NAGA, EMP3, NTF4, PLIN3, WDR54, SLC16A5, SRM, CST2, CANT1, VAV2, STT3A, PFKP, PTBP1, OXCT2P1, AC006011.4, LIMK1, FKBP1A, BLM, SMC4, EN1

Transcription factor: DLX3 (distal-less homeobox 3)
